Organism: Danio rerio
Source: Alliance of Genome Resources disease annotations
Evidence codes: IEA electronic annotation

Associated genes (1):
- nup88 (nucleoporin 88): implicated via orthology, IEA based on NUP88 (Hsa)

Disease: fetal akinesia deformation sequence syndrome 4
A fetal akinesia deformation sequence that has material basis in homozygous or compound heterozygous mutation in the NUP88 gene on chromosome 17p13.2.
Identifier: DOID:0111379
Synonyms: FADS4; fetal akinesia deformation sequence 4; NUP88-RELATED CONDITION
Parent terms: is a autosomal recessive disease; is a fetal akinesia deformation sequence syndrome
